Organism: Homo sapiens
Source: SynGO

Annotated genes (4):
- FARP1 (FERM, ARH/RhoGEF and pleckstrin domain protein 1): PMID 23209303 (cultneuron, confocal, rnai, overexpression)
- DAG1 (dystroglycan 1): PMID 27707967 (intacttissue, confocal, patchclamp, knockout)
- CADM1 (cell adhesion molecule 1): PMID 23209303 (cultneuron, confocal, knockout, overexpression)
- TENM2;TENM3;TENM4;TENM1: PMID 21724987 (cultneuron, confocal, optical, antagonist)

Synaptic term: retrograde trans-synaptic signaling by trans-synaptic protein complex
GO term: GO:0098942
